Olfactory receptors, family 7 (OR7)
Homo sapiens, HGNC gene groups

Identifier: HGNC group 154
Parent terms: subgroup of Olfactory receptors (OR)

Members (116):
- OR7A5 (olfactory receptor family 7 subfamily A member 5)
- OR7K1P (olfactory receptor family 7 subfamily K member 1 pseudogene)
- OR7E38P (olfactory receptor family 7 subfamily E member 38 pseudogene)
- OR7E90P (olfactory receptor family 7 subfamily E member 90 pseudogene)
- OR7E46P (olfactory receptor family 7 subfamily E member 46 pseudogene)
- OR7E155P (olfactory receptor family 7 subfamily E member 155 pseudogene)
- OR7E159P (olfactory receptor family 7 subfamily E member 159 pseudogene)
- OR7E116P (olfactory receptor family 7 subfamily E member 116 pseudogene)
- OR7E89P (olfactory receptor family 7 subfamily E member 89 pseudogene)
- OR7E93P (olfactory receptor family 7 subfamily E member 93 pseudogene)
- OR7E111FP (olfactory receptor family 7 subfamily E member 111F pseudogene)
- OR7D4 (olfactory receptor family 7 subfamily D member 4)
- OR7E33P (olfactory receptor family 7 subfamily E member 33 pseudogene)
- OR7E14P (olfactory receptor family 7 subfamily E member 14 pseudogene)
- OR7E125P (olfactory receptor family 7 subfamily E member 125 pseudogene)
- OR7E66P (olfactory receptor family 7 subfamily E member 66 pseudogene)
- OR7E21P (olfactory receptor family 7 subfamily E member 21 pseudogene)
- OR7E140P (olfactory receptor family 7 subfamily E member 140 pseudogene)
- OR7E83P (olfactory receptor family 7 subfamily E member 83 pseudogene)
- OR7E39P (olfactory receptor family 7 subfamily E member 39 pseudogene)
- OR7E154P (olfactory receptor family 7 subfamily E member 154 pseudogene)
- OR7E41P (olfactory receptor family 7 subfamily E member 41 pseudogene)
- OR7E126P (olfactory receptor family 7 subfamily E member 126 pseudogene)
- OR7D2 (olfactory receptor family 7 subfamily D member 2)
- OR7E13P (olfactory receptor family 7 subfamily E member 13 pseudogene)
- OR7C1 (olfactory receptor family 7 subfamily C member 1)
- OR7E162P (olfactory receptor family 7 subfamily E member 162 pseudogene)
- OR7E99P (olfactory receptor family 7 subfamily E member 99 pseudogene)
- OR7E91P (olfactory receptor family 7 subfamily E member 91 pseudogene)
- OR7E100P (olfactory receptor family 7 subfamily E member 100 pseudogene)
- OR7E59P (olfactory receptor family 7 subfamily E member 59 pseudogene)
- OR7E15P (olfactory receptor family 7 subfamily E member 15 pseudogene)
- OR7E28P (olfactory receptor family 7 subfamily E member 28 pseudogene)
- OR7E102P (olfactory receptor family 7 subfamily E member 102 pseudogene)
- OR7E105P (olfactory receptor family 7 subfamily E member 105 pseudogene)
- OR7A17 (olfactory receptor family 7 subfamily A member 17)
- OR7E103P (olfactory receptor family 7 subfamily E member 103 pseudogene)
- OR7E4P (olfactory receptor family 7 subfamily E member 4 pseudogene)
- OR7E47P (olfactory receptor family 7 subfamily E member 47 pseudogene)
- OR7C2 (olfactory receptor family 7 subfamily C member 2)
- OR7E37P (olfactory receptor family 7 subfamily E member 37 pseudogene)
- OR7E25P (olfactory receptor family 7 subfamily E member 25 pseudogene)
- OR7E23P (olfactory receptor family 7 subfamily E member 23 pseudogene)
- OR7E22P (olfactory receptor family 7 subfamily E member 22 pseudogene)
- OR7A8P (olfactory receptor family 7 subfamily A member 8 pseudogene)
- OR7E163P (olfactory receptor family 7 subfamily E member 163 pseudogene)
- OR7G2 (olfactory receptor family 7 subfamily G member 2)
- OR7A15P (olfactory receptor family 7 subfamily A member 15 pseudogene)
- OR7E86P (olfactory receptor family 7 subfamily E member 86 pseudogene)
- OR7G1 (olfactory receptor family 7 subfamily G member 1)
- OR7E128P (olfactory receptor family 7 subfamily E member 128 pseudogene)
- OR7A2P (olfactory receptor family 7 subfamily A member 2 pseudogene)
- OR7E149P (olfactory receptor family 7 subfamily E member 149 pseudogene)
- OR7E161P (olfactory receptor family 7 subfamily E member 161 pseudogene)
- OR7E18P (olfactory receptor family 7 subfamily E member 18 pseudogene)
- OR7L1P (olfactory receptor family 7 subfamily L member 1 pseudogene)
- OR7H1P (olfactory receptor family 7 subfamily H member 1 pseudogene)
- OR7E19P (olfactory receptor family 7 subfamily E member 19 pseudogene)
- OR7E104P (olfactory receptor family 7 subfamily E member 104 pseudogene)
- OR7E5P (olfactory receptor family 7 subfamily E member 5 pseudogene)
- OR7E106P (olfactory receptor family 7 subfamily E member 106 pseudogene)
- OR7E101P (olfactory receptor family 7 subfamily E member 101 pseudogene)
- OR7G3 (olfactory receptor family 7 subfamily G member 3)
- OR7E12P (olfactory receptor family 7 subfamily E member 12 pseudogene)
- OR7E87P (olfactory receptor family 7 subfamily E member 87 pseudogene)
- OR7E97P (olfactory receptor family 7 subfamily E member 97 pseudogene)
- OR7A1P (olfactory receptor family 7 subfamily A member 1 pseudogene)
- OR7E110P (olfactory receptor family 7 subfamily E member 110 pseudogene)
- OR7E156P (olfactory receptor family 7 subfamily E member 156 pseudogene)
- OR7E129P (olfactory receptor family 7 subfamily E member 129 pseudogene)
- OR7E130P (olfactory receptor family 7 subfamily E member 130 pseudogene)
- OR7E43P (olfactory receptor family 7 subfamily E member 43 pseudogene)
- OR7E157P (olfactory receptor family 7 subfamily E member 157 pseudogene)
- OR7E2P (olfactory receptor family 7 subfamily E member 2 pseudogene)
- OR7D1P (olfactory receptor family 7 subfamily D member 1 pseudogene)
- OR7E7P (olfactory receptor family 7 subfamily E member 7 pseudogene)
- OR7E117P (olfactory receptor family 7 subfamily E member 117 pseudogene)
- OR7E84P (olfactory receptor family 7 subfamily E member 84 pseudogene)
- OR7E55P (olfactory receptor family 7 subfamily E member 55 pseudogene)
- OR7A19P (olfactory receptor family 7 subfamily A member 19 pseudogene)
- OR7E36P (olfactory receptor family 7 subfamily E member 36 pseudogene)
- OR7E109P (olfactory receptor family 7 subfamily E member 109 pseudogene)
- OR7A10 (olfactory receptor family 7 subfamily A member 10)
- OR7M1P (olfactory receptor family 7 subfamily M member 1 pseudogene)
- OR7E85BP (olfactory receptor family 7 subfamily E member 85B pseudogene)
- OR7E16P (olfactory receptor family 7 subfamily E member 16 pseudogene)
- OR7E26P (olfactory receptor family 7 subfamily E member 26 pseudogene)
- OR7D11P (olfactory receptor family 7 subfamily D member 11 pseudogene)
- OR7E85P (olfactory receptor family 7 subfamily E member 85 pseudogene)
- OR7E96P (olfactory receptor family 7 subfamily E member 96 pseudogene)
- OR7E122P (olfactory receptor family 7 subfamily E member 122 pseudogene)
- OR7E94P (olfactory receptor family 7 subfamily E member 94 pseudogene)
- OR7H2P (olfactory receptor family 7 subfamily H member 2 pseudogene)
- OR7E121P (olfactory receptor family 7 subfamily E member 121 pseudogene)
- OR7E115P (olfactory receptor family 7 subfamily E member 115 pseudogene)
- OR7A3P (olfactory receptor family 7 subfamily A member 3 pseudogene)
- OR7A11P (olfactory receptor family 7 subfamily A member 11 pseudogene)
- OR7G15P (olfactory receptor family 7 subfamily G member 15 pseudogene)
- OR7A18P (olfactory receptor family 7 subfamily A member 18 pseudogene)
- OR7E158P (olfactory receptor family 7 subfamily E member 158 pseudogene)
- OR7E108P (olfactory receptor family 7 subfamily E member 108 pseudogene)
- OR7E35P (olfactory receptor family 7 subfamily E member 35 pseudogene)
- OR7E148P (olfactory receptor family 7 subfamily E member 148 pseudogene)
- OR7E145P (olfactory receptor family 7 subfamily E member 145 pseudogene)
- OR7E24 (olfactory receptor family 7 subfamily E member 24)
- OR7E136P (olfactory receptor family 7 subfamily E member 136 pseudogene)
- OR7E111P (olfactory receptor family 7 subfamily E member 111 pseudogene)
- OR7E160P (olfactory receptor family 7 subfamily E member 160 pseudogene)
- OR7E1P (olfactory receptor family 7 subfamily E member 1 pseudogene)
- OR7E10P (olfactory receptor family 7 subfamily E member 10 pseudogene)
- OR7E29P (olfactory receptor family 7 subfamily E member 29 pseudogene)
- OR7E31P (olfactory receptor family 7 subfamily E member 31 pseudogene)
- OR7E8P (olfactory receptor family 7 subfamily E member 8 pseudogene)
- OR7E62P (olfactory receptor family 7 subfamily E member 62 pseudogene)
- OR7E11P (olfactory receptor family 7 subfamily E member 11 pseudogene)
- OR7E53P (olfactory receptor family 7 subfamily E member 53 pseudogene)
